macrophage activation
Sus scrofa, Gene Ontology annotations

A change in morphology and behavior of a macrophage resulting from exposure to a cytokine, chemokine, cellular ligand, or soluble factor.

Identifier: GO:0042116
Synonyms: macrophage polarization
Parent terms: is a myeloid leukocyte activation
Child terms with annotated genes: microglial cell activation (12); macrophage activation involved in immune response (13)
Aspect: biological process
Evidence codes: IBA biological aspect of ancestor; IEA electronic annotation

Genes annotated directly (1):
- IFNG (interferon gamma): involved in, IBA

Genes annotated directly: involved in, IEA (6):
IL13, WNK4, IL4, CRTC3, EDN2, TLR4

Further genes annotated to more specific terms (19):
SYK, CLU, TYROBP, C1QA, HAVCR2, NMI, AGER, TNF, DYSF, TREM2, PLCG2, LBP, SBNO2, JAK2, IFI35, AZU1, C5AR1, CX3CR1, APP
